Organism: Caenorhabditis elegans
Source: WormEnrichr library GO Biological Process AutoRIF
Set type: genes linked to the term through PubMed papers that mention both

Genes (66):
- atf-4 (Transcription factor atf-4 homolog)
- fzo-1 (Transmembrane GTPase fzo-1)
- daf-16 (Forkhead box protein O)
- gst-14 (glutathione transferase)
- ctl-2 (Peroxisomal catalase 1)
- pmk-1 (Mitogen-activated protein kinase pmk-1)
- elt-3 (Transcription factor elt-3)
- skn-1 (BZIP domain-containing protein;Protein skinhead-1)
- hsf-1 (Heat shock transcription factor hsf-1)
- let-23 (Receptor tyrosine-protein kinase let-23;receptor protein-tyrosine kinase)
- hsp-16.2 (Heat shock protein hsp-16.2;SHSP domain-containing protein)
- hif-1 (Hypoxia-inducible factor 1;PAS domain-containing protein)
- miro-1 (Mitochondrial Rho GTPase 1)
- hlh-30 (Helix-loop-helix protein 30)
- nsy-1 (Mitogen-activated protein kinase kinase kinase nsy-1;mitogen-activated protein kinase kinase kinase)
- bli-3 (Dual oxidase 1)
- eat-3 (Dynamin-like GTPase OPA1, mitochondrial)
- tald-1 (Transaldolase)
- pld-1 (Phospholipase)
- atf-7 (Transcription factor atf-7)
- glb-5 (Globin domain-containing protein)
- let-60 (Ras protein let-60)
- sod-2 (Superoxide dismutase)
- tsp-17 (Tetraspanin-17)
- atfs-1 (Stress activated transcription factor atfs-1)
- aak-2 (5'-AMP-activated protein kinase catalytic subunit alpha-2)
- age-1 (Phosphatidylinositol 3-kinase age-1)
- spg-7 (AFG3-like protein spg-7)
- mtl-1 (Metallothionein-1)
- duox-2 (NAD(P)H oxidase (H2O2-forming))
- sod-3 (Superoxide dismutase)
- crt-1 (Calreticulin)
- efk-1 (Eukaryotic elongation factor 2 kinase)
- sod-1 (Superoxide dismutase)
- ser-1 (G-protein coupled receptors family 1 profile domain-containing protein)
- mod-5 (Transporter)
- tph-1 (Biopterin-dependent aromatic amino acid hydroxylase family profile domain-containing protein)
- isp-1 (Cytochrome b-c1 complex subunit Rieske, mitochondrial)
- oxi-1 (Ubiquitin-protein ligase E3B)
- mpk-1 (Mitogen-activated protein kinase mpk-1)
- cyp-35A2 (CYtochrome P450 family)
- ctl-3 (Catalase)
- lin-45 (Raf homolog serine/threonine-protein kinase)
- unc-49 (Gamma-aminobutyric acid receptor subunit beta;Neur_chan_memb domain-containing protein;Neurotransmitter-gated ion-channel ligand-binding domain-containing protein;Neurotransmitter-gated ion-channel transmembrane domain-containing protein;uncharacterized protein)
- ctl-1 (Catalase-2)
- daf-12 (Nuclear hormone receptor HR3;Nuclear hormone receptor family member daf-12)
- sir-2.1 (NAD-dependent protein deacetylase sir-2.1)
- sek-1 (Dual specificity mitogen-activated protein kinase kinase sek-1)
- mev-1 (Succinate dehydrogenase cytochrome b560 subunit, mitochondrial)
- sqst-1 (ZZ-type domain-containing protein)
- sod-5 (Superoxide dismutase)
- eat-2 (Neuronal acetylcholine receptor subunit eat-2)
- clk-1 (NADPH-dependent 3-demethoxyubiquinone 3-hydroxylase, mitochondrial)
- akt-1 (Serine/threonine-protein kinase akt-1)
- gst-4 (Glutathione S-transferase 4)
- cps-6 (Endonuclease G, mitochondrial)
- daf-2 (Insulin-like receptor subunit beta;Protein kinase domain-containing protein;receptor protein-tyrosine kinase)
- wah-1 (Pyr_redox_2 domain-containing protein)
- nmr-1 (LITAF domain-containing protein)
- C28F5.4 (pseudo)
- glit-1 (Neuroligin-like protein glit-1)
- glod-4 (Glyoxalase 1)
- myo-3 (Myosin-3)
- cat-4 (GTP cyclohydrolase 1)
- egl-9 (Hypoxia-inducible factor prolyl hydroxylase)
- brap-2 (BRCA1-associated protein homolog 2)

Set: response to reactive oxygen species (GO:0000302)
